DYNC1H1 (Homo sapiens): relations recorded in MSigDB transcription factor motif sets

DYNC1H1 has its expression controlled by BACH1; BACH2; CEBPA; JUN; LEF1; NFE2; PAX4; SP1; YY1.